abnormal immune tolerance
Mus musculus (genes given as human orthologs), Harmonizome dataset MPO Gene-Phenotype Associations

anomaly in the process that directly activates any of the steps required for tolerance, a physiologic state in which the immune system does not react destructively against the components of an organism that harbors it or against antigens that are introduced to it (Mammalian Phenotype Ontology, MP_0005000)

Link: http://www.informatics.jax.org/searches/Phat.cgi?id=MP:0005000
Set type: phenotype
Association: gene-phenotype associations from phenotyping studies of knockout mice
Measurement: association by various assays depending on phenotype

Genes (307):
ACAN, ACKR4, ADAM8, ADAMTS5, ADGRE1, AIF1, AIRE, ALOX5, ALOX5AP, APCS, APOE, ARID5A, ASH1L, B2M, BATF, BCL2L1, BCL2L11, BHLHE40, BLNK, BMX, BTK, BTLA, C1QA, C1QTNF3, C3,
C3AR1, C4A, CBLB, CCL13, CCR1, CCR2, CCR6, CCR7, CCR8, CD19, CD1D, CD200, CD22, CD247, CD274, CD276, CD28, CD300LF, CD38, CD4, CD40LG, CD44, CD5, CD55, CD69,
CD72, CD74, CD79A, CD86, CDKN1A, CFB, CFP, CIITA, CLEC4D, CLEC4E, CLEC5A, CNTF, CORO1A, CR2, CRH, CSF2, CTLA4, CTSB, CTSS, CTSV, CX3CR1, CXCL10, CXCR2, CYSLTR2, CYTL1,
DEF6, DGKA, DGKZ, DNASE1, DTX1, DUSP1, DUSP10, DUSP2, E2F1, E2F2, ECM1, ENTPD7, EPHB6, ESR1, F2, F2RL1, F8, FAS, FASLG, FBN1, FCER1G, FCGR1A, FCGR2A, FCGR2B, FCGR3A,
FCMR, FCRLB, FFAR2, FOXP3, FPR2, FYN, GADD45A, GADD45B, GATA1, GHR, GHRH, GHRHR, GPR132, GPSM3, GPX7, HAVCR1, HCST, HLA-DMA, HLA-DQB1, HLA-E, HR, HRH3, ICA1, ICOS, ID3,
IFNB1, IFNG, IFNGR1, IFNGR2, IGHM, IKZF3, IL10RA, IL12RB2, IL13, IL17A, IL17C, IL17F, IL17RC, IL1B, IL1R1, IL1RN, IL2, IL21, IL21R, IL23A, IL23R, IL25, IL27, IL27RA, IL2RB,
IL4, IL6, IL6ST, IL9R, INS, IRAK1, IRF1, ITGAX, JAK1, KIT, KSR1, LAT, LAT2, LCP2, LEPR, LGALS1, LGALS9B, LIG4, LTA, LTB4R, LTB4R2, LTC4S, LYN, MAN2A1, MAP4K1,
MAP4K3, MAPK3, MBP, MERTK, MIR140, MIR210, MMP2, MMP9, MOG, MPG, MPO, MPZ, MR1, MT-ND2, MTA2, MTUS1, MUC19, MYD88, NDST2, NFE2L2, NFIL3, NFKB1, NFKB2, NFKBIA, NFKBIB,
NGFR, NINJ1, NLRP10, NLRP3, NOD2, NOS2, NR3C1, PADI2, PDCD1, PDCD1LG2, PDCD4, PECAM1, PGAP3, PGLYRP1, PGLYRP2, PIK3C2A, PIK3CD, PIK3CG, PKN1, PLA2G4A, PLAU, PLCG2, PLCL2, POLB, PPARG,
PRF1, PRKCD, PRKCQ, PSMB11, PSTPIP2, PTGER4, PTGS1, PTGS2, PTPN22, PTPN6, PTPRC, PTPRN, PTPRZ1, RAG1, RASGRP1, RASGRP4, RASSF5, RC3H1, REL, RFTN1, RNF128, RO60, SCARA5, SCARF1, SELL,
SELP, SHCBP1, SIAE, SIGLEC10, SIRT1, SIT1, SKAP2, SLC5A2, SOCS3, SOD3, SPN, SPP1, STAT4, STAT6, STK17B, SWAP70, SYK, SYT7, SYVN1, TANK, TBC1D10C, TBX21, THBS1, TIGIT, TIMD4,
TLR4, TLR5, TLR7, TLR8, TLR9, TNF, TNFRSF13B, TNFRSF1A, TNFRSF1B, TNFSF10, TNFSF13, TNFSF15, TNFSF4, TNIP1, TPSAB1, TRAF3IP2, TREX1, TRIM21, TSC22D3, TUSC2, TYK2, TYROBP, UNC93B1, USP25, VDR,
VTCN1, VWF, WAS, XCL1, ZAP70, ZC3H12A, ZC3H12D
